Organism: Xenopus tropicalis
Source: Gene Ontology annotations
Aspect: biological process
Evidence codes: IBA biological aspect of ancestor

Genes annotated directly: involved in, IBA (32):
- LOC100493528 (sulfotransferase 1C2-like)
- sult6b1.3 (sulfotransferase family 6B member 1 gene 3)
- LOC779590 (uncharacterized LOC779590)
- sult4a1 (sulfotransferase family 4A member 1)
- sult2b1 (sulfotransferase family 2B member 1)
- XB5850668 (SULT2 family member)
- LOC116407545 (sulfotransferase 1C2-like)
- sult1e1 (sulfotransferase family 1E member 1)
- sult6b1.5 (sulfotransferase family 6B member 1 gene 5)
- LOC100038305 (uncharacterized LOC100038305)
- LOC100497264
- LOC100487424 (sulfotransferase 1C2)
- LOC100145082 (uncharacterized LOC100145082)
- sult6b1l (sulfotransferase 6B1-like)
- XB5897337 (uncharacterized XB5897337)
- LOC116407546 (sulfotransferase 1C2-like)
- sult6b1.4 (sulfotransferase family 6B member 1 gene 4)
- LOC116407548 (sulfotransferase 1C1-like)
- LOC100486282
- LOC100497405 (sulfotransferase 1C1)
- sult1c4 (sulfotransferase family 1C member 4)
- sult2a1 (sulfotransferase family 2A member 1)
- sult1a1 (sulfotransferase family 1A member 1)
- sult5a1
- sult1b1 (sulfotransferase family 1B member 1)
- sult1c1 (sulfotransferase family, cytosolic, 1C, member 1)
- sult6b1.2 (sulfotransferase family 6B member 1 gene 2)
- LOC100498051 (sulfotransferase 2B1)
- axin1 (axin 1)
- LOC100497516
- LOC116407547 (sulfotransferase 1C1-like)
- sult1c2 (sulfotransferase family 1C member 2)

GO term: sulfation
The addition of a sulfate group to a molecule.
Identifier: GO:0051923
Synonyms: sulfonation; sulfur addition; sulphation; sulphur addition
Parent terms: is a sulfur compound metabolic process
